GO term: regulation of hormone secretion
Species: Rattus norvegicus
Database: Gene Ontology annotations
Description: Any process that modulates the frequency, rate or extent of the regulated release of a hormone from a cell.
Identifier: GO:0046883
Parent terms: is a regulation of cell communication; is a regulation of hormone levels; is a regulation of signaling; is a regulation of secretion by cell
Regulates: regulates hormone secretion
Child terms with annotated genes: regulation of gonadotropin secretion (21); positive regulation of hormone secretion (202); negative regulation of hormone secretion (112); regulation of adiponectin secretion (8); regulation of peptide hormone secretion (276); regulation of histamine secretion by mast cell (4); regulation of parathyroid hormone secretion (5); regulation of steroid hormone secretion (32); regulation of testosterone secretion (5)
Aspect: biological process
Further genes annotated only to more specific terms: 344
Evidence codes: IBA biological aspect of ancestor; IEA electronic annotation; ISO sequence orthology; ISS sequence or structural similarity

Genes annotated directly (6):
- Anxa1 (annexin A1): involved in, ISS; ISO
- Cckar (cholecystokinin A receptor): involved in, IBA
- Hnf1a (HNF1 homeobox A): acts upstream of or within, ISO
- Htr1a (5-hydroxytryptamine receptor 1A): involved in, IEA
- Pparg (peroxisome proliferator-activated receptor gamma): involved in, IEA
- Scg5 (secretogranin V): involved in, ISS; IBA; ISO
